microRNA set: GO0051099 positive regulation of binding
Species: Mus musculus
Database: miEAA, miRWalk GO mature

microRNAs (2):
mmu-miR-124-3p, mmu-miR-301b-3p
